Organism: Homo sapiens
Source: ChEA3 tissue library, skin
Content: genes co-expressed with the factor in samples of this tissue

Co-expressed genes (300):
AC139712.2, ART1, FAM90A17, GGTLC1, APOA5, GGT3P, CYP2D6, RP4-614C10.4, FAM231A, MRGPRG, USP17L12, USP17L19, RP11-69H14.9, RP11-451H23.2, OR51A6P, RP11-200A13.3, REXO1L2P, USP17L21, BNIP3P36, VN2R10P, OR52M1, SCGB1D5P, AC136352.2, RP3-437C15.2, AP000435.3,
RP11-735A19.2, OR6M3P, AC006499.4, NIPA2P5, OR6K2, TAAR1, BNIP3P30, OR51G2, NIPA2P1, SLC9B1P3, NOS2P2, NOS2P1, RP11-356C4.6, CICP2, RP11-393K19.1, RP11-529J17.1, PPP1R26P2, GS1-590J6.2, OR5D14, TRIM51HP, RP11-81M19.1, GGTLC3, RP11-373N24.2, OR2AJ1, GGTLC2,
RP11-339F13.2, TFAP2D, RP11-44K6.5, NTF6G, OR10T1P, SLC32A1, RP11-129H15.4, SOCS5P2, AC020915.2, CTD-2022H16.3, OR1N2, RP4-730D4.1, CSPG4P13, OR5H15, PHKG1P2, OR2AG1, MRPS17P9, SOCS5P1, USP17L15, RP13-75G22.1, AC073135.3, GRK1, PCDHA14, RP11-44F21.4, RP11-382B18.3,
LHFPL7, GRID2IP, CICP9, AC080125.1, RP13-395E19.2, RP11-626K17.5, TRIM43CP, RP11-637O19.3, PRELID3BP6, DUX4, GMCL1P2, GPR148, DYNC1I2P1, EIF4BP3, GPR25, KRT18P29, SLC22A7, HMGB3P6, PMM2P1, KRT18P54, RP11-395L14.13, RP11-616L12.4, ABHD17AP4, GPRASP3P1, CDC37P1,
NLRP6, NDUFAF4P1, SBF1P1, OSBPL9P4, RP11-227D13.2, KRT8P35, SPATA31E1, RP11-173G21.1, HTR3E, RP5-981L23.2, MROH3P, MRGPRE, OR11I1P, RP11-147L13.7, PRAMEF14, TUBB8P4, AGRP, RP11-101B14.1, ADGRB1, DNAJA1P1, ABHD17AP6, DUSP8P1, GGT1, AC009948.7, RP11-313I2.13,
PCDHB8, CH17-140K24.8, CICP13, RP11-433C9.3, GGTLC5P, USP17L22, USP17L20, CPNE6, ZNF705A, RP1-180M12.1, KHSRPP1, RP11-757F18.3, BPIFA3, CA15P2, GCM2, KRT8P38, TPBGL, ADGRF3, VWA2, ZAN, RP11-73B2.6, HNRNPA1P10, ANP32BP1, RP4-592A1.2, AC139103.1,
SIRPAP1, HK2P1, SSTR3, USP17L16P, AC005539.2, CTD-2272D18.2, OR2AG2, DPRXP7, CTD-2319I12.10, C19orf67, RP11-76H14.2, RP11-284B18.3, USP24P1, TUBB8P9, RP4-809F18.1, EGLN1P1, CCKBR, ELOA3BP, TDRD5, RAB1C, SETP20, EIF1P3, GABRR2, FGG, OR2B2,
ZNF541, RP11-758I14.2, KRT18P5, RP11-443I9.1, SCN10A, DGKZP1, RP4-560B9.4, RP11-248C1.3, KIR2DL3, RP5-875O13.6, FOXI3, RPS3AP25, FBN3, NOP56, HNRNPA1P7, MYH6, OTOG, POM121L6P, RP11-359B20.1, LDC1P, MAGED4, SPPL2B, MUC22, ZNF263, MTATP6P7,
RP5-837M10.1, CTD-3006G17.2, WBP1, KRT17P3, RACK1, AHCYP2, DPEP1, IHO1, LETM1P2, KRT18P52, CCNP, C16orf82, PKDREJ, GRM1, ABCB11, DOC2GP, ZNF209P, ESPNP, EPO, PLEKHA7, CROCCP4, VTA1P1, ADAMTS7P3, RP11-38O23.4, PHF24,
RP11-527L4.9, PRSS51, SMARCE1P3, ARF4P3, RP11-530N7.2, LRRN4, ZNF727, HTR4, CTD-3214H19.4, HOXC5, STAC2, SOX18, TMEM25, WFIKKN2, BRAT1, ESRRAP2, LLNLF-173C4.1, RP11-701H24.9, ADAMTS17, MAP1LC3C, RTEL1P1, FOLH1B, SFRP5, STYXL2, CICP27,
SLC25A45, CRYBA1, DDX39B, SLC4A1, PAQR5, KRT18P4, FEM1A, GPHA2, KRTAP10-4, GON4L, ZNF493, LHFPL1, ARK2C, RP11-302K17.3, KRT8P47, ABCC12, LARP1BP1, GAD2, SNHG32, DDX11L10, KCNJ4, KRT8P36, REM1, SLC6A12, SETD9,
LRAT, CHGA, GAS2, CFAP251, NHERF4, GPBAR1, CCAR1, SHROOM2, RP11-12M9.3, MFSD6L, RP1-21O18.3, TPO, GOLGA8G, PKMP3, FCGR2A, KRTAP5-11, CIMIP2C, AL358852.1, NDUFV3, CYP11B1, RP11-241J12.1, NOP58, FSD2, SETP5, HNRNPA1P43

Transcription factor: SCRT2 (scratch family transcriptional repressor 2)
